# increased nucleated erythrocyte cell number

Organism: Mus musculus
Source: Mouse Genome Informatics, Mammalian Phenotype annotations of single-gene genotypes

presence of increased numbers of nucleated red blood cells at stages when these cells are normally replaced by mature, enucleated, red blood cells

Genes whose perturbation gives this phenotype (46):
- Ank1 (ankyrin 1, erythroid): Ank1<Rbc2>/Ank1<Rbc2> PMID:19179303; Ank1<nb>/Ank1<nb> PMID:6763106; Ank1<M1Wlst>/Ank1<M1Wlst> PMID:21193012
- Capns1 (calpain, small subunit 1): Capns1<tm1Pag>/Capns1<tm1Pag> PMID:10825211
- Ccbe1 (collagen and calcium binding EGF domains 1): Ccbe1<tm1Mlkn>/Ccbe1<tm1Mlkn> PMID:23426945
- Cdk5rap3 (CDK5 regulatory subunit associated protein 3): Cdk5rap3<tm1b(EUCOMM)Hmgu>/Cdk5rap3<tm1b(EUCOMM)Hmgu> PMID:30635284
- Chordc1 (cysteine and histidine rich domain containing 1): Chordc1<tm1Mbra>/Chordc1<+> PMID:25678499
- Dhfr (dihydrofolate reductase): Dhfr<orana>/Dhfr<orana> PMID:26830229
- Dnase2a (deoxyribonuclease II alpha): Dnase2a<tm1Osa>/Dnase2a<tm1Osa> PMID:11375492
- Dph1 (diphthamide biosynthesis 1): Dph1<tm1Bhr>/Dph1<tm1Bhr> PMID:14744934; Dph1<tm2Bhr>/Dph1<tm2Bhr> PMID:14744934
- E2f4 (E2F transcription factor 4): E2f4<tm1Lees>/E2f4<tm1Lees> PMID:10983976
- Fermt3 (fermitin family member 3): Fermt3<tm1Ref>/Fermt3<tm1Ref> PMID:18662549
- Hbb-b1 (hemoglobin, beta adult major chain): Hbb-b1<MommeD7>/Hbb-b1<+> PMID:23040355; Hbb-b1<Rbc13>/Hbb-b1<+> PMID:23040355
- Ifng (interferon gamma): Ifng<tm1.1Hayg>/Ifng<tm1.1Hayg> PMID:25342713
- Igf2r (insulin-like growth factor 2 receptor): Igf2r<tm2Arge>/Igf2r<+> PMID:8806828; Igf2r<tm1Arge>/Igf2r<+> PMID:8806828; Igf2r<tm2Arge>/Igf2r<tm2Arge> PMID:8806828; 1 more
- Ikzf1 (IKAROS family zinc finger 1): Ikzf1<tm1Kge>/Ikzf1<tm1Kge> PMID:7923373
- Il6st (interleukin 6 signal transducer): Il6st<tm1Kish>/Il6st<tm1Kish> PMID:8552649
- Jun (Jun proto-oncogene, AP-1 transcription factor subunit): Jun<tm1Wag>/Jun<tm1Wag> PMID:8371760
- Kat6a (K(lysine) acetyltransferase 6A): Kat6a<tm1Avo>/Kat6a<tm1Avo> PMID:16651658
- Klf1 (Kruppel-like transcription factor 1 (erythroid)): Klf1<Nan>/Klf1<+>
- Klf2 (Kruppel-like transcription factor 2 (lung)): Klf2<tm1Ling>/Klf2<tm1Ling> PMID:9859212
- Lig1 (ligase I, DNA, ATP-dependent): Lig1<m1Anu>/Lig1<m1Anu> PMID:23469164
- Maea (macrophage erythroblast attacher): Maea<Gt(XG702)Byg>/Maea<Gt(XG702)Byg> PMID:16707498
- Med1 (mediator complex subunit 1): Med1<tm1Mpk>/Med1<tm1Mpk> PMID:14500757; Med1<tm1.1Mpk>/Med1<tm1.1Mpk> PMID:14500757
- Myb (Myb proto-oncogene, transcription factor): Myb<tm1Ssp>/Myb<tm1Ssp> PMID:1709592; Myb<boo>/Myb<boo> PMID:20610815
- Ncor1 (nuclear receptor co-repressor 1): Ncor1<tm1Rsd>/Ncor1<tm1Rsd> PMID:11030619
- Nfe2l1 (nuclear factor, erythroid derived 2,-like 1): Nfe2l1<tm1Ywk>/Nfe2l1<tm1Ywk> PMID:9501099
- Pdgfrb (platelet derived growth factor receptor, beta polypeptide): Pdgfrb<tm1Sor>/Pdgfrb<tm1Sor> PMID:7958864; Pdgfrb<tm2Sor>/Pdgfrb<tm2Sor> PMID:7958864
- Pklr (pyruvate kinase liver and red blood cell): Pklr<slc>/Pklr<slc> PMID:7492793
- Pknox1 (Pbx/knotted 1 homeobox): Pknox1<Gt(OST71835)Lex>/Pknox1<Gt(OST71835)Lex> PMID:16847320
- Plvap (plasmalemma vesicle associated protein): Plvap<tm1e(EUCOMM)Hmgu>/Plvap<tm1e(EUCOMM)Hmgu> PMID:22782339
- Rb1 (RB transcriptional corepressor 1): Rb1<tm1Tyj>/Rb1<tm1Tyj> PMID:12529408; Rb1<tm1Brd>/Rb1<tm1Brd> PMID:1406932
- Runx1 (runt related transcription factor 1): Runx1<tm1Spe>/Runx1<tm1Spe> PMID:8622955
- Runx2 (runt related transcription factor 2): Runx2<tm1Kish>/Runx2<tm1Kish> PMID:10049712; Runx2<tm1Mjo>/Runx2<tm1Mjo> PMID:9182764
- Sin3b (transcriptional regulator, SIN3B (yeast)): Sin3b<tm1.2Rdp>/Sin3b<tm1.2Rdp> PMID:18332431
- Slc20a1 (solute carrier family 20, member 1): Slc20a1<tm1Lbek>/Slc20a1<tm1.2Lbek> PMID:20161774
- Slc4a1 (solute carrier family 4 (anion exchanger), member 1): Slc4a1<tm1Llp>/Slc4a1<tm1Llp> PMID:8808627; Slc4a1<l11Jus51>/Slc4a1<l11Jus51> PMID:12955145; Slc4a1<tm1Phsl>/Slc4a1<tm1Phsl> PMID:19567882
- Slc4a4 (solute carrier family 4 (anion exchanger), member 4): Slc4a4<tm1Ges>/Slc4a4<tm1Ges> PMID:17192275
- Slc7a1 (solute carrier family 7 (cationic amino acid transporter, y+ system), member 1): Slc7a1<tm1Rbmn>/Slc7a1<tm1Rbmn> PMID:9106662
- Socs3 (suppressor of cytokine signaling 3): Socs3<tm1Jni>/Socs3<tm1Jni> PMID:10490101
- Spta1 (spectrin alpha, erythrocytic 1): Spta1<sph-ha>/Spta1<sph-ha> PMID:6763106; Spta1<sph>/Spta1<sph> PMID:6763106
- Sptb (spectrin beta, erythrocytic): Sptb<ja>/Sptb<ja> PMID:6763106
- Tmcc2 (transmembrane and coiled-coil domains 2): Tmcc2<em1Tar>/Tmcc2<em1Tar> PMID:35563652
- Tmod3 (tropomodulin 3): Tmod3<Gt(RRF004)Byg>/Tmod3<Gt(RRF004)Byg> PMID:24159174
- Ttc7 (tetratricopeptide repeat domain 7): Ttc7<fsn-Jic>/Ttc7<fsn-Jic> PMID:16093647
- Ufl1 (UFM1 specific ligase 1): Ufl1<tm1a(EUCOMM)Wtsi>/Ufl1<tm1a(EUCOMM)Wtsi> PMID:25952549
- Zfand2b (zinc finger, AN1 type domain 2B): Zfand2b<tm1Otin>/Zfand2b<tm1Otin> PMID:26692333
- Zfp36l2 (zinc finger protein 36, C3H type-like 2): Zfp36l2<tm2Pjb>/Zfp36l2<tm2Pjb> PMID:19633199

Identifier: MP:0009395
Synonyms: increased immature erythrocyte cell number
Parent terms: is a abnormal nucleated erythrocyte cell number
